Aneurysm
Homo sapiens, Rat Genome Database disease ontology annotations

Pathological outpouching or sac-like dilatation in the wall of any blood vessel (ARTERIES or VEINS) or the heart (HEART ANEURYSM). It indicates a thin and weakened area in the wall which may later rupture. Aneurysms are classified by location, etiology, or other characteristics.

Identifier: DOID:9001665
Synonyms: Aneurysms; Fusiform Aneurysm; Saccular Aneurysm
Parent terms: is a vascular disease
Child terms with annotated genes: intracranial aneurysm (42); aortic aneurysm (160); Ruptured Aneurysm (7); Retinal Arterial Macroaneurysm (1); Dissecting Aneurysm (17); heart aneurysm (7)
Evidence codes: EXP inferred from experiment; IAGP association of genotype and phenotype; IDA direct assay; ISO sequence orthology

Genes annotated directly (11):
- COL3A1 (collagen type III alpha 1 chain): IAGP PMID:2349939
- COL5A1 (collagen type V alpha 1 chain): IAGP from ClinVar
- COL5A2 (collagen type V alpha 2 chain): IAGP from ClinVar PMID:28492532
- FBN1 (fibrillin 1): IAGP from ClinVar PMID:12161601; IAGP from ClinVar PMID:17657824
- IL6 (interleukin 6): EXP from CTD PMID:34796763
- MBL2 (mannose binding lectin 2): IAGP PMID:16385529
- MMP1 (matrix metallopeptidase 1): EXP from CTD PMID:21742783
- MYH11 (myosin heavy chain 11): IAGP from ClinVar
- NOX4 (NADPH oxidase 4): ISO PMID:19620512
- SLC2A10 (solute carrier family 2 member 10): IAGP from ClinVar PMID:17935213
- SPP1 (secreted phosphoprotein 1): IDA PMID:11567232

Further genes annotated to more specific terms (186):
ABCA3 ACE ACE2 ACOX1 ACTA2 ACTA2-AS1 ADAM10 ADAM17 ADAMTSL2 ADIPOQ ADM ADNP AGER AGT AGTR1 AHCY ALOX5 AOC3 APOE ARIH1 ASPH ASXL3 ATP7A BCL2 BLK
BMERB1 BRAF CASP3 CAV1 CBS CCL2 CCN1 CEP20 COL11A1 COL1A1 COL1A2 COL22A1 COL6A3 CRP CSF2 CST3 CTSB CTSK CTSS CXCL10 CXCL9 CXCR3 DAB2IP DAPK1 DEFB134
DEFB136 EDN1 EDN2 EFEMP2 EHF ELN ENG EZH2 FASLG FBN2 FLNA FMNL2 FOLH1 FOXE3 FTL FTO GATA4 GATM GJA1 GPX1 GPX3 HDAC4 HLA-DQA1 HLA-DRB1 HMOX1
IFNG IGFBP7 IL10 IL1B IL4 ILDR1 ITGAM ITGAV ITPKC JAG1 KLF15 KLF5 KMT2D KNG1 LOC101448202 LOC107988032 LOC113939944 LOC126806791 LOC126807501 LOC126860794 LOC126862124 LOC126863275 LOC130002223 LOC130003020 LOC130057352
LOX MAPK8 MAT2A MED12 MFAP5 MIAT MICA MIR140 MIR143 MIR145 MIR363 MITF MMP12 MMP13 MMP14 MMP2 MMP3 MMP8 MMP9 MTHFD1 MTHFR MTR MTRR MYH9 MYLK
MYLK-AS1 MYOCD NCF1 NDE1 NNMT NONO NOS1 NOS2 NOS3 NOTCH1 NPR1 NR1H3 P2RY12 PARP1 PKD1 PKD2 PLA2G7 PLAU PLOD1 PON1 POSTN PRKG1 PTGER4 PTGS2 PTPN11
ROBO4 SELL SERPINE1 SKI SLC19A1 SMAD2 SMAD3 SMAD4 SMAD6 SOD2 SORT1 SOX17 SPTBN1 SPTLC1 SRFBP1 TBC1D2 TGFB2 TGFB3 TGFBR1 TGFBR2 THSD1 THSD4 TIMP1 TIMP2 TIMP3
TIMP4 TMPO TMPO-AS1 TNF TSC1 TYMS VCAN VEGFA VKORC1 VWF ZNF782
